decreased nephron number
Mus musculus, Mouse Genome Informatics, Mammalian Phenotype annotations of single-gene genotypes

reduction in the total number of filtering units of the kidney

Identifier: MP:0011290
Synonyms: oligonephronia; reduced nephron endowment; reduced nephron number
Parent terms: is a abnormal nephron number

Genes whose perturbation gives this phenotype (19):
- Bcl2 (B cell leukemia/lymphoma 2): Bcl2<tm1Dlo>/Bcl2<tm1Dlo> PMID:8623928; Bcl2<tm1Sjk>/Bcl2<tm1Sjk> PMID:7840250; Bcl2<tm1Dlo>/Bcl2<tm1Dlo> PMID:11709185
- Bmp7 (bone morphogenetic protein 7): Bmp7<Tg(BCL2)114Cro>/Bmp7<Tg(BCL2)114Cro> PMID:9013703
- Bmper (BMP-binding endothelial regulator): Bmper<tm1Ysas>/Bmper<tm1Ysas> PMID:17035289; Bmper<tm2Ysas>/Bmper<tm2Ysas> PMID:17035289
- Cdh6 (cadherin 6): Cdh6<tm1Sma>/Cdh6<tm1Sma> PMID:10864459
- Dlg1 (discs large MAGUK scaffold protein 1): Dlg1<Gt(gt1.8geo)1Ber>/Dlg1<Gt(gt1.8geo)1Ber> PMID:16105026; Dlg1<tm1Jhm>/Dlg1<tm1Jhm> PMID:17172448
- Fgf7 (fibroblast growth factor 7): Fgf7<tm1Efu>/Fgf7<tm1Efu> PMID:9876183
- Fgfr2 (fibroblast growth factor receptor 2): Fgfr2<tm2.3Dsn>/Fgfr2<+> PMID:11274405; Fgfr2<tm3Dsn>/Fgfr2<tm3Dsn> PMID:11180951
- Gdf11 (growth differentiation factor 11): Gdf11<tm1Sjl>/Gdf11<tm1Sjl> PMID:12729564
- Gdnf (glial cell line derived neurotrophic factor): Gdnf<tm1Lmgd>/Gdnf<+> PMID:11422733; Gdnf<tm1Lmgd>/Gdnf<+> PMID:12574104
- Gne (glucosamine (UDP-N-acetyl)-2-epimerase/N-acetylmannosamine kinase): Gne<tm1.1Masn>/Gne<tm1.1Masn> PMID:22253810
- Ilk (integrin linked kinase): Ilk<tm8.1Ref>/Ilk<tm8.1Ref> PMID:19829382; Ilk<tm9.1Ref>/Ilk<tm9.1Ref> PMID:19829382
- Krd (kidney and retinal defects): Krd/Krd<+> PMID:7835879
- Lifr (LIF receptor alpha): Lifr<tm1Imx>/Lifr<tm1Imx> PMID:28334964
- Mir210 (microRNA 210): Mir210<tm1Mtm>/Mir210<tm1Mtm> PMID:32141129
- Pax2 (paired box 2): Pax2<tm1Pgr>/Pax2<+> PMID:8575306; Pax2<1Neu>/Pax2<+> PMID:10587573; Pax2<tm1Gdr>/Pax2<tm1Gdr> PMID:22410172
- Pbx1 (pre B cell leukemia homeobox 1): Pbx1<tm1Mlc>/Pbx1<tm1Mlc> PMID:12591246
- Ptgs2 (prostaglandin-endoperoxide synthase 2): Ptgs2<tm1Unc>/Ptgs2<tm1Unc> PMID:8521477
- Tcf21 (transcription factor 21): Tcf21<tm1Jrt>/Tcf21<tm1Jrt> PMID:10572052
- Trps1 (transcriptional repressor GATA binding 1): Trps1<tm1Ymur>/Trps1<tm1Ymur> PMID:19820125
